hexose
Homo sapiens, Harmonizome dataset GeneRIF Biological Term Annotations

Set type: biological term
Association: gene-biological term associations from literature-supported statements describing functions of genes
Measurement: association by literature curation

Genes (8):
- NAGA (alpha-N-acetylgalactosaminidase)
- SLC2A2 (solute carrier family 2 member 2)
- TXNIP (thioredoxin interacting protein)
- G6PD (glucose-6-phosphate dehydrogenase)
- SLC5A1 (solute carrier family 5 member 1)
- SLC2A1 (solute carrier family 2 member 1)
- SLC2A12 (solute carrier family 2 member 12)
- MLXIP (MLX interacting protein)
